# GO0051010 microtubule plus end binding

Organism: Mus musculus
Source: miEAA, miRWalk GO mature

microRNAs (7):
mmu-miR-425-5p, mmu-miR-324-3p, mmu-miR-223-3p, mmu-miR-9-5p, mmu-miR-30e-5p, mmu-miR-26a-5p, mmu-let-7b-5p
